# negative regulation of cell motility

Organism: Homo sapiens
Source: Harmonizome dataset GO Biological Process Annotations 2025
Set type: biological process
Association: gene-biological process associations from curated gene annotations
Measurement: association by literature curation

Any process that stops, prevents, or reduces the frequency, rate or extent of cell motility. (Gene Ontology, GO_2000146)

Genes (140):
SRGAP2B, DNAI3, WAS, PIP5KL1, MCTP1, THY1, DLC1, ARID4B, SERPINB1, LIMCH1, TPM1, NGFR, MAPK15, ING3, NEDD9, TMEFF2, BST2, HDAC1, BRMS1L, CCDC125, DLG5, PODN, FOXO3, TBX5, DUSP22,
STC1, MMRN2, PTPRU, MAGI2, SINHCAF, CHRD, PDZD2, SAP130, TP53INP1, ADAM15, MIA3, SUDS3, ACVRL1, EPHA4, SIN3B, EPPK1, GSK3B, FIGNL2, SRGAP1, ARID2, SIN3A, ADIPOQ, GATA3, DUSP3, RAP2C,
SULF1, ALOX15B, CLDN19, PTPRK, JAG1, RHOB, STK24, CX3CL1, SLURP1, FRMD5, SPINT2, AFDN, HDAC2, TCAF1, CYP1B1, NAV3, ADORA3, SMAD7, NOG, TGFBR1, SRGAP2C, RAP2B, GTPBP4, DAG1, EPHA1,
DACH1, TACSTD2, KRT16, ZMYND8, CLDN3, PTEN, S100A9, MITF, SAP30, OGT, STK26, SRGAP2, NF2, RNF41, RBBP4, ARHGAP4, EMILIN2, PTPRT, RECK, VCL, CDH11, IGFBP5, SHH, KANK1, RAP2A,
CLIC4, SPOCK3, SCAI, NKX2-1, NF1, SFRP2, FZR1, ENG, ROBO1, IFITM1, TMEM196, SLIT2, DSG3, SFRP1, PTPRJ, DRD2, ING1, DUSP10, CITED2, FUZ, ADARB1, DPYSL3, TMIGD3, CD74, LDLRAD4,
TET1, RNF20, CLDN5, DPEP1, FBLN1, RBBP7, EMILIN1, CRK, ARID4A, BMP10, PLXNB3, SAP30L, SERPINE1, TGFBR3, ARPIN-AP3S2

Link: http://amigo.geneontology.org/amigo/term/GO:2000146
